# D1 dopamine receptor binding

Organism: Canis lupus familiaris
Source: Gene Ontology annotations
Aspect: molecular function
Evidence codes: IBA biological aspect of ancestor; IEA electronic annotation; ISS sequence or structural similarity

Binding to a D1 dopamine receptor.

Genes annotated directly (4):
- VPS35 (VPS35 retromer complex component): enables, IEA
- CAV2 (caveolin 2): enables, ISS PMID:15569306
- GNAS (GNAS complex locus): enables, IBA; IEA
- ARRB2 (arrestin beta 2): enables, IBA; IEA

Identifier: GO:0031748
Synonyms: D1A dopamine receptor binding
Parent terms: is a dopamine receptor binding
